BRF2 (BRF2 general transcription factor IIIB subunit)
Homo sapiens, ChEA3 tissue library, circulatory

Content: genes co-expressed with the factor in samples of this tissue

Co-expressed genes (300):
ARV1, RP11-973N13.5, MED31, KAT14, FKBP2, TMEM208, NPIPP1, MICOS13, ATP5IF1, MRPL54, NUDT18, IFITM8P, AC092651.1, DIABLO, DYNLT2B, RPS17P14, ZNF174, DERL2, BARX1, ZNF582, TEKT3, TMEM114, RNF113A, LTC4S, RP5-882O7.1,
CFHR4, C19orf38, SH3GL3, ZNF232, NUDT16L1, TSTD1, EMC4, TMEM203, AC241377.1, FAM32A, CYP21A2, TOR1B, SLC18A2, FAM238A, SUPT4H1, CHCHD4, RPL31P9, RP11-178C3.1, NRN1L, RPL12P16, TMEM128, AC108059.2, THOC7, MRPL40P1, TMEM60,
ARMC12, CLIC3, C9, BAAT, ZAR1L, SETP7, FAM133CP, RP11-366M4.15, NDUFB9P1, FOXE1, ST20, MRPS18CP4, SNRPF, RP6-22P16.1, RP11-156G14.6, SULT6B1, MESP1, AC004920.2, RPL37P1, RPL37P2, CYCSP44, NDUFS5P3, GPR19, OR2T11, TMPOP1,
NDUFB4P12, RP11-791G16.5, GPR55, MRPS18CP6, GARIN4, RP11-195F19.5, NICOL1, RPSAP73, RP11-164O23.5, CTD-2200P10.3, TRBJ2-1, RPL37P10, PTP4A1P5, RP11-618I10.3, RP11-622A1.1, H2BC2P, SSX5, RP11-141C7.5, RP11-790I12.6, C1GALT1P1, CTD-2647E9.1, RP11-819M15.2, RP11-589N15.1, RP11-834C11.12, CNBD2,
MTCO2P33, TRAJ4, SMIM11P1, RP13-444K19.1, LAIR2, EFCAB14P1, RP11-158I9.1, DPPA5P1, RP11-704M14.2, AC074338.4, RP11-63A23.2, RPL17P11, RPS15AP1, TMPRSS11CP, RPS29P12, RPL30P11, GS1-115M3.4, RP11-829H16.1, TMSB10P1, CTD-2057J6.2, RP11-68I18.2, MYBPC2, CRLF2, WNT10B, RPS19P1,
CTD-2353N24.1, TPSD1, RP3-477M7.5, HMGB1P19, AGGF1P6, CYCSP43, EIF4E2P2, TRAV5, FCGR1CP, BP-2168N6.3, SDR42E2, AC009362.2, GOLGA8F, CTC-398G3.1, ELAC1, KLF2P1, OR10AA1P, EMX1, CCL8, FRMD8P1, C1DP4, HIGD1AP3, NDUFA13, RP11-402P6.6, CIRSR,
CYCSP1, RP11-331H13.1, RP11-14K2.1, FOXH1, EIF1P6, RP11-102M11.1, DPM3, CTD-2309H9.4, RPS15AP18, SRD5A3, RPL13AP, CTD-2006C1.13, ZNF735, RPL21P24, TMPRSS11A, DIRC3, CTD-2509G16.1, RP11-366M4.17, RP11-87C12.2, HMGN2P24, GPATCH11P1, HMGN2P9, GFI1, RPL21P122, CYCSP30,
H3P36, PITHD1, SUGT1P2, NSMCE1, ZNF830, HMGB3P18, COX5B, RP11-1217F2.1, POLR3GP1, HIGD1AP14, RP11-561N12.2, MTCO3P8, RP11-190C22.1, TGDS, EIF1P1, FADS2B, AC139085.2, RPS19P3, XTBD1P2, RP11-410C4.1, EIF4A1P12, RP5-1174J21.1, LGALS7B, SMIM35, RP1-273G13.2,
RPL39P33, KLF3P1, RP11-158D2.1, CYCSP28, CTC-470C15.1, RP11-420K14.1, RP11-1094M14.1, ITIH4, AL132640.1, AC007389.2, AGGF1P9, CHMP4BP1, RP11-268I9.4, GAREM2, TMEM18, OR4F13P, AC007325.1, FAM178B, WNT10A, RPL39P28, AOC1, NAA20, SKAP1, TMSB4XP2, SLC39A5,
HMGN2P34, SNRPEP5, SDAD1P1, RP11-699A7.1, CCDC157, RP13-198D9.4, CICP12, CLPS, UBE2V1P3, RPS26P43, CCDC28A-AS1, TCHH, RPS27P20, HIGD1AP12, AC025750.5, NME6, CPA3, BIK, RP4-799P18.5, NOXO1, RPL23AP38, EIF3KP3, WASHC2FP, AF241726.2, CLP1,
RPL18AP15, RP11-318C24.1, ARL6IP1P2, RP11-446P9.1, HMGN2P3, CYB5AP4, GZMA, NDUFB9P2, RPL31P28, HCG4P11, RP11-96L14.7, POLR2K, POP4, GAR1, PPP1R7, MED28P4, CTD-3092A11.1, RP4-814D15.2, RPL31P7, CTD-2299I21.1, AL355480.4, S1PR5, EID2B, CLUL1, C1DP2,
FBXO16, MTATP8P1, SYTL3, ILDR1, TFB1M, FAM120AOS, MRPS23, NCF1B, RPL23AP16, CFAP45, RP11-174N3.4, RP11-108K3.5, GOLGA8G, RPS20P1, FCF1P7, RP11-640N20.9, CYCSP20, RP11-388B24.4, CDC26, LYSMD2, FUT3, RP11-756A22.7, CST5, RP11-10F11.4, ALG5
